Organism: Mus musculus
Source: Alliance of Genome Resources disease annotations
Evidence codes: IEA electronic annotation; TAS traceable author statement

Associated genes (1):
- Arhgef9 (CDC42 guanine nucleotide exchange factor 9): implicated, TAS (Arhgef9<em1Frk>) PMID:39374387 | implicated via orthology, IEA based on ARHGEF9 (Hsa)

Disease: developmental and epileptic encephalopathy 8
A developmental and epileptic encephalopathy characterized by seizures with onset before 2 years of age, severe developmental delay, and in some patients hyperekplexia that has material basis in X-linked recessive inheritance of a mutation in the ARHGEF9 gene on chromosome Xq22.1.
Identifier: DOID:0080215
Synonyms: ARHGEF9-RELATED CONDITION; DEE8; early infantile epileptic encephalopathy 8; EIEE8; hyperekplexia and epilepsy
Parent terms: is a early infantile epileptic encephalopathy; is a hyperekplexia; is a X-linked recessive disease; is a developmental and epileptic encephalopathy
